Organism: Homo sapiens
Source: TFLink, small-scale evidence

Targets (7):
- SNCB (synuclein beta): inferred by curator [TRRUST]; PMID 21386983, 29087512
- GCLC (glutamate-cysteine ligase catalytic subunit): inferred by curator [TRRUST]; PMID 15378601, 29087512
- SOD1 (superoxide dismutase 1): inferred by curator [TRRUST]; PMID 15378601, 29087512
- PRNP (prion protein (Kanno blood group)): inferred by curator [TRRUST]; PMID 29087512, 18990686
- MCAT (malonyl-CoA-acyl carrier protein transacylase): inferred by curator [TRRUST]; PMID 15378601, 29087512
- PGF (placental growth factor): inferred by curator [TRRUST]; PMID 29087512, 19956853
- ACO1 (aconitase 1): inferred by curator [TRRUST]; PMID 29087512, 16886906

Transcription factor: MYT1 (myelin transcription factor 1)
